GO0005344 oxygen transporter activity
Homo sapiens, miEAA, miRWalk GO mature

microRNAs (8):
hsa-let-7b-5p, hsa-miR-10a-5p, hsa-miR-10b-5p, hsa-miR-124-3p, hsa-miR-24-3p, hsa-miR-26b-5p, hsa-miR-335-5p, hsa-miR-92a-3p
